microRNA set: Multiple Sclerosis
Species: Homo sapiens
Database: miEAA, MNDR precursor

microRNAs (12):
hsa-mir-486-1, hsa-mir-1184-1, hsa-mir-124-2, hsa-mir-664a, hsa-mir-451a, hsa-mir-151a, hsa-mir-371a, hsa-mir-124-3, hsa-mir-1972-1, hsa-mir-663a, hsa-mir-509-1, hsa-mir-203a
